regulation of protein acetylation
Homo sapiens, Harmonizome dataset GO Biological Process Annotations 2015

Any process that modulates the frequency, rate or extent of protein acetylation. (Gene Ontology, GO_1901983)

Link: http://amigo.geneontology.org/amigo/term/GO:1901983
Set type: biological process

Genes (49):
LIF, CTBP1, HDAC5, RPS6KA4, RAPGEF3, WBP2, NFE2, IWS1, PPARGC1A, MUC1, TAF7, SNAI2, SIN3A, BRD7, KAT5, EID1, TERF2IP, SIRT1, NOS1, GATA2, MECP2, TWIST1, ARID5A, NAP1L2, BRCA1,
ATG5, PYGO2, KMT2A, ATG7, PARK7, FOXP3, NOC2L, PAXIP1, RPS6KA5, IL1B, FLCN, SNCA, KLF15, ARRB1, SPI1, MYOCD, TGFB1, CHEK1, SET, MAPK3, CTCF, RUVBL2, CAMK1, SOX4
